GO term: histone H3K18 acetyltransferase activity
Species: Arabidopsis thaliana
Database: Gene Ontology annotations
Description: Catalysis of the reaction: acetyl-CoA + histone H3 L-lysine (position 18) = CoA + histone H3 N6-acetyl-L-lysine (position 18).
Identifier: GO:0043993
Synonyms: histone acetylase activity (H3-K18 specific); histone acetyltransferase activity (H3-K18 specific); histone H3-K18 acetyltransferase activity; histone lysine N-acetyltransferase activity (H3-K18 specific)
Parent terms: is a histone H3 acetyltransferase activity
Aspect: molecular function
Evidence codes: IBA biological aspect of ancestor; IDA direct assay

Genes annotated directly (1):
- ROS4 (Acyl-CoA N-acyltransferase with RING/FYVE/PHD-type zinc finger protein): enables, IDA PMID:22700931; IBA
